# developmental delay, dysmorphic facies, and brain anomalies

Organism: Xenopus tropicalis
Source: Alliance of Genome Resources disease annotations
Evidence codes: IEA electronic annotation

An autosomal dominant intellectual developmental disorder characterized by global developmental delay with impaired intellectual development, speech delay, nonspecific dysmorphic facial features, hypotonia, and impaired overall growth with small head circumference that has material basis in heterozygous mutation in the U2AF2 gene on chromosome 19q13.

Associated genes (1):
- u2af2 (U2 small nuclear RNA auxiliary factor 2): implicated via orthology, IEA based on U2AF2 (Hsa), U2af50 (Dme)

Identifier: DOID:0060933
Synonyms: DEVDFB; U2AF2-RELATED DISORDERS
Parent terms: is a autosomal dominant intellectual developmental disorder; is a Facies; is a Nervous System Malformations
